Disease: pontocerebellar hypoplasia type 7
Species: Caenorhabditis elegans
Database: Alliance of Genome Resources disease annotations
Description: A pontocerebellar hypoplasia that is characterized by delayed psychomotor development, hypotonia, gonadal abnormalities and respiratory failure, has material basis in autosomal recessive mutation in the TOE1 gene.
Identifier: DOID:0060276
Synonyms: PCH7
Parent terms: is a pontocerebellar hypoplasia
Evidence codes: IEA electronic annotation

Associated genes (1):
- parn-2 (Target of EGR1 protein 1): implicated via orthology, IEA based on TOE1 (Hsa)
